GO term: biological process involved in interaction with symbiont
Species: Bos taurus
Database: Gene Ontology annotations
Description: An interaction between two organisms living together in more or less intimate association. The term symbiont is used for the smaller (macro) of the two members of a symbiosis; the various forms of symbiosis include parasitism, commensalism and mutualism.
Identifier: GO:0051702
Parent terms: is a biological process involved in symbiotic interaction
Aspect: biological process
Evidence codes: IEA electronic annotation; ISS sequence or structural similarity

Genes annotated directly (2):
- CYSRT1 (cysteine rich tail 1): involved in, ISS; IEA
- FN1 (fibronectin 1): involved in, IEA
